PDE7B (Homo sapiens): relations recorded in curated interaction databases

PDE7B interacts with BTK (BioGRID) [PMID 36736316]; ELAVL1 (BioGRID) [PMID 19322201]; HBB (BioGRID) [PMID 33961781]; RUFY3 (BioGRID) [PMID 33961781]; SRPK2 (IntAct/BioGRID) [PMID 23602568]; YWHAB (BioGRID) [PMID 33961781]; YWHAE (BioGRID) [PMID 33961781]; YWHAG (BioGRID) [PMID 33961781]; YWHAQ (BioGRID) [PMID 33961781]; YWHAZ (BioGRID) [PMID 33961781]; ZNHIT6 (BioGRID) [PMID 33961781].